Organism: Caenorhabditis elegans
Source: WormBase phenotype annotations

Genes whose perturbation gives this phenotype (12):
- cdk-1 (Cyclin-dependent kinase 1): (RNAi) WBPaper00004215; (RNAi) WBPaper00003554
- cTel54X.2 (F-box domain-containing protein): (RNAi) WBPaper00004215
- fbxa-6 (F-box domain-containing protein): (RNAi) WBPaper00004215
- ima-2 (Importin subunit alpha-2): (RNAi) WBPaper00005637
- imb-1 (Importin N-terminal domain-containing protein): (RNAi) WBPaper00005637
- lpin-1 (LNS2/PITP domain-containing protein): (RNAi) WBPaper00033439
- npp-9 (Nuclear Pore complex Protein): (RNAi) WBPaper00005637
- npr-30 (G-protein coupled receptors family 1 profile domain-containing protein): (RNAi) WBPaper00004215
- plk-1 (Serine/threonine-protein kinase plk-1): (allele) WBPaper00048697
- ran-1 (GTP-binding nuclear protein ran-1): (RNAi) WBPaper00005637
- ran-2 (Ran GTPase-activating protein 2): (RNAi) WBPaper00005637
- ran-3 (Regulator of chromosome condensation): (RNAi) WBPaper00005637

Phenotype: nuclear envelope breakdown variant
Any variation in the progression of the controlled breakdown of the nuclear envelope, compared to control.
Identifier: WBPhenotype:0001580
Parent terms: is a physiology phenotype; is a nuclear envelope organization variant
